metencephalon
Homo sapiens, Harmonizome dataset TISSUES Text-mining Tissue Protein Expression Evidence Scores

The anterior segment of the developing vertebrate hindbrain or the corresponding part of the adult brain composed of the cerebellum and pons. (BRENDA Tissue and Enzyme Source Ontology, BTO_0000673)

Set type: tissue
Association: protein-tissue associations from automated text-mining of biomedical literature
Measurement: association by text-mining

Genes (2673):
POMC, GNRH1, PRL, TRH, GHRH, CRH, SST, IGF1, AVP, TSHB, GH1, MEN1, INS, GNRHR, NPS, VIP, TH, PROP1, ADCYAP1, GHRHR, NPY, CALB1, GHRL, POU1F1, GAL,
HESX1, PDYN, LHX3, FOS, PTTG1, GHSR, ADCY2, FSHB, NR3C1, ESR1, GRM1, TAC1, DRD2, CHAT, CRHR1, FST, LEP, AIP, ATXN1, GAD2, LHX4, ATXN3, SSTR5, ACHE, PRNP,
TRHR, SHBG, FSHR, GNAS, GCG, SSTR2, SYP, LHB, TRPC3, GFAP, CALM1, SCG5, CALM2, CALM3, NTS, PVALB, THRB, CALCA, CPE, PAM, GHR, CALB2, PENK, PRLH, BDNF,
SLC1A6, GRID2, SSTR1, CACNA1A, CHGA, CORT, SCG2, CBLN1, GNRH2, CSH2, KISS1R, IGFBP3, CCK, NR5A1, NGF, PRLR, OXT, SHH, CNTN5, TXNRD2, CNR1, SMUG1, TRPC6, INHA, CSH1,
AVPR1B, DBH, SERPINA6, ATXN7, DIO2, PITX1, AR, PRKAR1A, SLC1A3, ENO2, KISS1, BCS1L, ITPR1, RELN, ALB, FGF2, CREB1, SLC6A4, ESR2, DNAH8, GRP, IL1B, ACD, SSTR3, FGF1,
GRIA1, SACS, SOD2, NPPA, PGR, PON1, EN2, OTX2, LEPR, PNMT, PITX2, ABAT, REN, MBP, VIPR1, CHGB, NPR1, DDC, GUCY2C, RNASEH2A, ATXN2, HTR1A, MAP2, SSTR4, GAST,
PCSK1, GABBR1, GLUL, GAD1, SLC17A6, HSD3B1, GRIA4, SPTBN2, HCRT, CRHBP, BCHE, IRF6, GPX4, NR0B1, ACTB, GNRHR2, CA4, SLC17A7, GPX1, UCN, ACTG1, FGF8, GPX5, CAT, PON3,
OPRM1, NR3C2, GLB1, SNED1, GH2, JUN, PTF1A, CHRNA4, TG, CASP3, TRPC7, MC2R, DECR1, GRIN2C, PTH, MAPT, MARCHF7, MNX1, EN1, PCNA, TP53, NPC1, NTF3, SYN1, PCSK2,
ZIC1, SLC1A2, IL6, GJD2, SULT2A1, NEUROD1, NES, THRA, TPH1, ODC1, GRIN2A, GRM5, ARG2, CDKN1B, TF, HTN3, CBLN2, DBT, TGFB1, SCN8A, MAOB, PLCB4, PPY, PTCH1, SLC6A1,
NMB, PCP2, SOX3, PON2, CNTN2, TSEN54, CRHR2, PECR, SERPINA7, PLEKHG4, RBFOX3, RICTOR, ALPP, GNA11, GLUD2, GNA15, PAX6, GBX2, CARTPT, TBX19, ALPL, C9orf72, ALPG, GRM2, IGSF1,
FTL, NGFR, ATOH1, CPA6, RB1, TNF, IGF2, MIF, IGFBP1, GRIN2B, LHCGR, FTH1, VLDLR, ACE, THRSP, STAR, SEM1, SDF4, HSPA4, CPB1, MAOA, CREM, APP, FOXP2, GALP,
ADM2, PYY, NMU, GRM4, RAB3A, ISL1, ACVR2A, CBLN3, TRHDE, VGF, NF1, CGB8, EGR1, CGB5, GSTA2, ITPR3, RORA, AGRP, ACVR1B, TAP1, MAP1B, THOP1, AQP4, SLC16A2, GRIK1,
IL1A, GSR, SLC18A3, CGB3, CGB7, NCAM1, ATP2B2, TAC3, EDN3, PAX2, DAO, TWNK, GSTA1, ADM, GPHN, TSHR, CSTB, MGAM, TTR, MC3R, RCVRN, CBLN4, HSD11B2, NPPC, CDK5,
BAX, GLS2, NPFF, PSENEN, AKT1, PREP, MC5R, GSTA3, GLS, GSTA4, MECP2, GLI1, MAP4, AMH, AGT, ACP3, MC4R, RAB3B, SCG3, CYP2B6, FAAH, GDNF, AFG3L2, HSD11B1, SYT1,
RESP18, KNG1, GAPDH, OXTR, OPN4, RET, CRY1, RLN3, PPP1R17, B3GAT1, DMD, PTTG1IP, LAP3, NDUFB11, FGFR1, PRLHR, PER2, NPAT, FXN, PSEN1, SIX6, MGP, SLC18A2, NRGN, FGF14,
IFI30, IGF1R, DAG1, SRC, ATM, BMP4, GDF5, GALR2, SOX2, ANXA1, VRK1, GPHA2, PRKCG, UBE3A, ATCAY, NPFFR1, TSPO, BSN, FMR1, COMT, KCNMA1, NEFL, DNTT, SKOR2, SNAP23,
KCNC1, CTSD, DSCAM, CGA, TRIM37, RHO, CDKN2C, AGTPBP1, NOS1, GRIA2, KLHL1, FGFR4, GRIN2D, SIX3, NPC2, NTF4, TUBA1A, CHST8, PLA2G1B, SLC32A1, GRID2IP, GAP43, CNTF, GPR50, CSN1S1,
APOE, BARHL1, ASTN1, DES, GATA2, MCM8, CYP19A1, HIGD1B, TECTA, AHR, NEUROD2, FDX1, ANOS1, CPD, FURIN, ADORA1, NPTX2, OTX1, GLI2, CA13, TTBK2, DLL1, MKI67, KCNA2, KCNA1,
ADA, GPHB5, PCSK1N, RWDD3, SCTR, HK1, TNR, WNT1, RPIA, FGF17, STAT5B, MTNR1A, LRP8, CCND1, NOTCH1, PTPRZ1, SUCLG2, QPCT, TACR1, FN1, AVPR2, ALDH5A1, THY1, NOS3, TACR3,
PNOC, NME1-NME2, EDNRA, CAMK4, CDKN2A, NT5E, NRCAM, TNC, CP, RARS2, ZIC4, UNC5C, BCL2L11, FOXL2, PYGM, RTN4, SOCS3, DCX, S100B, AMPH, GALR3, TXNL4B, PNMA2, STAT3, KLF10,
ZIC2, RTN1, SMO, DIO3, HDC, CCKBR, PORCN, DSE, PSAP, FKTN, CNP, NLE1, CDIPT, NME2, IGFBP2, MME, NEFH, ANP32A, JAK2, STX1A, NKX2-1, RGS8, INSR, ROBO3, RBM10,
PDE10A, SMAD2, SLC6A2, DOP1B, MGLL, CHRFAM7A, CA2, HEXA, PROKR2, SLC4A10, GOT1, HTR2C, RYR1, PER1, P2RX2, CDK4, VIM, UCN2, DIO1, HRH1, GOT2, GALR1, NCOA1, PTPRR, NTN1,
PICK1, PGPEP1, MAP1A, MBOAT4, PTH2, HPCAL1, FYN, CAMK2A, SERPINB8, SMR3A, PGF, NFASC, TPO, G6PD, CSAD, LRCH4, ITGA2, CHD7, NMUR2, PCDH11X, OPRL1, CNTN6, BEAN1, SLC5A5, IAPP,
SLC17A8, EDN1, GDF9, PTH2R, STXBP1, ELSPBP1, MECOM, CD68, FABP7, NSMF, EGFR, PTHLH, KCNK9, ADRA2A, NTM, HMOX1, SLC16A7, DNER, CDKN2D, ZIC3, MLX, PTEN, POU4F1, CA1, PCDH11Y,
GNAZ, CAMK2G, TSC2, ATXN1L, KCNC3, OPRK1, VEGFA, CALCB, PDE1A, TTPA, CASR, PRRX2, DPYSL5, PRIMA1, TIPRL, EXOSC3, GNAQ, CLN3, CTRL, RXFP3, KCNC4, HSD17B6, POU6F1, ADRB2, NNAT,
APOD, SGCE, EBF2, ADNP, CD4, AFP, HPX, CDH2, PYCR1, KCNA6, VSX2, KCNA4, ERBB4, NRG1, ACVR1, H3-3B, H3-3A, SLC1A7, ATOH7, FOXN4, HCN1, PREB, RNPEP, FUT4, GUSB,
GJA1, MAPK8, H3-7, THAP1, DBI, ESPL1, SP6, CCND2, FRY, FGFR2, PPP1R12A, GRM7, AANAT, TOR1A, HCN3, SCRT1, MLN, BCL2L1, NPBWR1, CTSB, HTT, TSEN34, MAG, YME1L1, PTK7,
HRAS, S100G, SP4, PTGS2, SLC17A5, SCGN, HPCA, TFRC, HAPLN4, SELENOS, NGB, LHX2, LGALS3, CLEC2A, PMM2, PDE4A, CNOT2, CDR2, HSPA8, DAGLA, IFT122, CA3, CDK5R2, PRKG2, UCN3,
GSK3B, VAPA, WDR81, PLG, PLAT, PTPA, OXR1, TFAP2A, HMGA1, NPW, PPT1, OLIG2, INA, PAF1, CALCRL, PDE11A, ANK3, EYA3, ANK1, NEFM, SNCB, CYP11B2, SRY, CDKN1C, NCAN,
SYNE2, PDE8B, LUZP6, ATP2B3, ALDH1A1, CACNA1G, NRL, KIAA1549, MC1R, CA8, HTR3A, GLRA3, NCOR1, MEA1, MDH1, BMP15, MAPK14, CLN6, MGMT, NSF, CTNNB1, PROK2, LIFR, DTNB, SLC30A1,
CD34, PTGDS, MIB1, TBP, CS, ENO1, BTNL2, TSKU, ATXN10, XPNPEP1, SAR1A, KCNAB3, MDH2, RTN4R, DPP7, PLXNB2, HNMT, DLD, COX5A, SMAD4, OPN5, UGT1A7, HRH3, ANPEP, TMED10,
HSD17B1P1, KLK1, FOSB, FGF10, PTPN11, PITX3, NR2C2, SRR, UGT1A10, MMP9, UGT1A8, UGT1A5, CCKAR, GSC2, CASP8, PPARG, UGT1A4, DLK1, MTOR, CPLX2, DLG4, JAG2, KIRREL3, AHI1, JUND,
PCSK6, CYP1A1, IGFBP5, CABP1, KLK3, DAD1, CDC42, GRIK4, MED12, BARHL2, HOMER1, KCTD11, ENPEP, SHANK2, PTPRD, GDA, CPA2, CACNA2D2, CAST, GIP, MFGE8, NCS1, INHBB, DNM2, LDB1,
ALDH1B1, SCN10A, HMGA2, UGT1A9, NLGN2, PNMA1, SMAD3, RYR3, SLC2A2, SEMA4C, GCGR, APTX, POU4F2, ASCL1, SELENOH, NEUROD4, NHLRC1, RAPGEF4, PRKN, KCNA5, P2RX1, CRYGD, RETN, HMOX2, TSEN2,
EPHB3, RTP2, NOTCH2NLA, AQP2, EPB41L1, TMSB4X, RANBP3, APLNR, SDHA, NOTCH2, FRMD3, ZHX2, RASGRF1, SERPINA4, CDH1, IL2, TXN, MOG, TJP1, CERS4, DRD3, MAB21L1, CTSA, SMPD1, EPHA4,
ADRA1D, GFRA2, KCNJ4, PDE1B, ELL, FAT2, SYT4, KCNJ10, NMUR1, CXCL1, CFD, GJC1, UGT1A1, CACNG2, PAK3, TYRO3, SERPINE2, NMT1, PKM, PLA2G6, AQP9, PURA, POMGNT1, RGS4, MYCN,
FAM193A, HCRTR1, L1CAM, RAC3, FABP3, LHX9, PLP1, DDO, IARS1, SRP72, CDH7, RAC1, HSP90AA1, CARD17P, PLEK, SERPINB6, PIDD1, FUS, DCC, FSTL3, CDH8, PDE5A, STMN2, RAB18, ATP7A,
SYT14, LDLR, DNAAF10, CLOCK, NPY2R, SEMA3A, GCK, TMEM50B, ARNT2, ARHGAP26, GPR39, SHANK3, TKT, MARCKS, LPO, OGDH, FGF3, NUCB2, IL1RN, KCNJ9, LGALS1, VCAN, ADRA2B, OTUD4P1, OTUD4,
LMX1A, PRND, GPER1, DEAF1, CES1, TNNC1, ADRA2C, RBFOX1, BGLAP, SRPX2, PTDSS2, P2RX4, KLF9, PRSS21, SYT2, CXCL12, FGF9, PGRMC1, DLGAP1, PTPN12, PYGB, SYT3, NR5A2, HGFAC, SV2B,
HAL, BCL2, GRIN1, ADCYAP1R1, POMT1, VAMP1, PNPLA6, TMPO, IVL, PAX8, NPB, NAB1, TRPC4, EIF2AK3, BMP6, CREBBP, STS, CA14, DUSP1, CDH19, MKRN3, CYP11A1, CPLX1, SLC6A7, DNMT3B,
SNAP25, CYP21A2, BOC, MYO5A, CDKN1A, SPAG11A, PYGL, KCNH6, CNTFR, SCRG1, GALC, CRYAB, KCTD21, CNPY1, TRNAU1AP, SYTL4, PHF1, CRY2, KCNJ12, CNTNAP2, NMBR, PLOD2, CNTN1, MCHR1, SLC4A8,
GPR3, SETX, NOL3, ACVR1C, BCAN, IDUA, ALDH3A2, EIF4G2, LATS1, ANXA5, CHST11, STAT5A, PTCH2, RPS27A, KRT8, NFIX, MAPK3, POMT2, PTCHD1, CASQ1, LYZ, CLU, DRD4, GNAI2, ADIPOR2,
PKD2, FZD4, CABP5, CASQ2, PAFAH1B1, STC1, PPP2R2B, MTR, TGFBR2, RAB1B, P2RY2, NDN, PTN, LHX1, NF2, SMARCB1, CYP2E1, XKR4, KCNC2, MANF, CD79A, BLVRA, ANK2, WDFY1, ARF3,
GRIN3A, CDH4, CTSH, GPR153, SPAG11B, PRCC, RARS1, SOX1, SYT17, P2RX7, RALGAPA1, FOLH1, ZZEF1, DNASE1, CST8, LGALS4, MTNR1B, ACO2, PFKM, STAB2, EZR, NDP, SDHD, NMS, ERBB2,
SKIC3, NAP1L5, MMEL1, SPTB, TRPV1, NFIA, RBPJ, POU3F4, RXFP1, CTSC, MMD, IFNA1, GNS, UBB, EDA, EHMT1, NLGN3, NOP56, SLC25A12, ATP6AP1, KCNJ3, CSHL1, RBBP5, GAS7, F2,
NPFFR2, DICER1, GOLPH3, MAGI2, CES4A, IL1R1, ERG, NPR2, PCP4, CLCF1, UBC, ADIPOR1, CYP2D6, DLG1, EPM2A, IDH3B, SLC2A1, CSN2, NHLH2, UTRN, GABBR2, HDAC9, MRI1, PRKG1, HAND2,
DISC1, HCRTR2, ELANE, XPA, MACROH2A1, RAP2B, TSPOAP1, CSN3, PXDN, NBN, NPEPPS, TPRKB, TES, CYP11B1, KCNN3, PCDHA1, TBX1, ABCC8, ADCY1, MMUT, GABARAP, AVPR1A, SOX4, MDK, EPS8,
WFS1, CASP9, RYR2, HOXA2, HCN2, GSN, CHST9, HBA2, CHST10, AIF1, INTS4, KCNAB2, GFER, NPR3, BACE1, ARSA, DVL1, FKRP, RD3, INSL3, PMCH, NHLH1, PKLR, VDR, NAPG,
GLI3, NFIC, TACR2, NOG, QRFPR, FLCN, SDHB, CBS, NTSR1, PDGFB, TRIM67, SPG11, CRP, H2AC14, H2AC7, ERGIC2, UTS2, IRS1, H2AC12, TBC1D32, GRIA3, PARP1, H2AJ, MMP2, CRMP1,
OGG1, PLOD1, TPH2, HIF1A, DAGLB, MACROH2A2, NEUROG1, FOSL2, RFC2, SLC6A17, PTGS1, PRKAR2B, MCF2, CHRM3, AQP1, MED27, PPP1R9B, H2AC17, PDE8A, PSIP1, H2AB1, H2AZ2, H2AB2, VIPR2, ACKR5,
H2AC11, AP1G1, NUMBL, SIX4, HERC3, ID2, SIX1, SLC8A1, GRIP1, SV2A, AMFR, PSEN2, IDH3G, DNPEP, SOX9, PRRX1, KIAA0513, RPRM, CD44, GLRA1, H2AC8, H2AC4, PHGDH, AFF2, RGS3,
MGAT5, TARDBP, GNAL, PCLO, P2RX3, HSPA9, TAT, HSPA5, TYR, PMPCA, AASDHPPT, CST3, KLF6, RAP1GAP, ATP1A3, RNF216, SEMA6C, ALDOC, UHMK1, PDE1C, ACKR1, VPS72, LMX1B, TET3, CYP4X1,
NUCB1, SLC30A3, AKR7A2, PTPN3, RIPK4, SCN1A, ARSH, DBN1, BIRC5, FLNA, SLC20A2, HDAC2, NRTN, PLAGL1, PANX1, AGBL4, LHX5, IDH3A, PFN2, VHL, CISH, TLR4, LINS1, BAZ2A, BCO1,
SLC8A2, NR1D1, PANX2, KL, SYNPR, PPP2R5B, CRAT, NRAP, VAMP2, ELAVL3, GDF10, SLITRK1, IKZF1, RBP1, PQBP1, CCND3, ARC, SLC30A4, CYP2D7, FLRT3, HES5, RGS7, SP1, CLTC, TBR1,
NPPB, ECEL1, KCNJ11, HIC1, MRGPRX2, PLXNA2, RAB3D, TRPC1, UGT1A3, IL1RAP, RNASE13, ZNF385A, HOMER3, CPLX4, CTSS, BAIAP2, FOXO6, HSD17B4, SCN3A, TET1, PDE4B, SNTG2, RGS17, NR4A1, MAPK8IP2,
BBS2, SETD1A, FAT3, HR, MSMB, CIZ1, SKOR1, PSMC3IP, MB, RAB3GAP1, FOXO1, NTSR2, ATP11A, NOTCH3, PREX2, CYS1, GRN, ABCB1, STRN, KIRREL2, MYC, SLC6A15, CCDC88C, SDHC, GGT1,
CALR, RPGRIP1L, CDKL2, IGBP1, SIM1, LCK, BMP2, INTU, CCNB1, OPHN1, KCNK4, RLIM, SULT1A4, HOMER2, MSX1, CHRD, BOD1, DNAJC5, NOTCH4, CKB, UGT8, HBA1, CDK2, ODF4, MAB21L2,
IFITM1, CAMK1, SRSF9, ASTN2, MTO1, SKP2, KCNK10, ATP2A2, CCSER1, AADAT, CDH3, INPP4A, LRRK2, GPR12, NEUROG2, ST8SIA2, TEF, RHCG, CIB1, EHBP1L1, TAMALIN, CASK, EIF2S1, AQP12A, SMS,
POR, WWC1, SLC5A7, RHOD, APBB1, GLRA2, CAMK2B, GCH1, CDAN1, SULT1A1, CYTL1, TGFB2, DPYSL4, TGFB3, CELSR3, RDX, DSC3, YY1, MLNR, CNGB3, SRRM1, CSPG5, KCNJ5, SCN2A, PGK1,
MEF2A, SULT4A1, TPP1, HTR1D, LRP5, RPS6KB1, TEX261, TGOLN2, SDCBP, PANX3, CDKN3, GOLGA2, PCDH10, TSPYL2, TRMT1, TCHHL1, ARF1, RXRB, VAMP4, PROM1, UBL5, SAXO4, MXD3, ESRP1, PSMC2,
PAM16, STX6, NUP35, GRAP, VAMP3, TBC1D5, GRK2, PLCB1, EMC3, MSI1, STK33, ECE1, RCN3, DPF1, CLIC6, MFSD8, ELK1, RAX, NTRK3, RIN3, MSI2, SNIP1, PSMA3, SDC3, PRH2,
RGS19, PPP1R1B, PCSK7, USP33, STYX, CPA5, SNTA1, VWF, TUBG2, PPM1D, GGH, DIS3L, CBX4, WSB1, MXRA8, ARRB2, LRP1B, NECTIN3, IL13RA2, SYCN, AURKA, NENF, STAT1, CTNNA3, CADPS,
MAPK8IP1, NPAS4, NCDN, RBM23, LMAN2, CREBZF, RCN1, HAPLN1, UTS2B, PEX5, ECRG4, RAB8B, UBE2J1, BPIFA2, EYA1, MET, GOSR2, OVCA2, PIP5KL1, COX17, PITPNB, PACS1, DTNA, TUBG1, PDCL3,
SPRR1B, MPRIP, TNFSF10, PITPNA, SMPD3, ZNF423, PCSK4, PIP5K1A, MT1M, PTPRN, ATIC, MIXL1, DSCAML1, RASD1, NEU1, ILDR2, KLC3, SHANK1, TOP1, AP1M1, GTF2B, RIC3, DOCK11, SCP2, DMXL2,
GADD45G, COPS5, PIP5K1B, LMO3, GCN1, PIP5K1C, CRYM, SUPT5H, GRHL1, CTNNA1, FBXO17, PRMT8, UTS2R, CTBP2, H2BC26, H2BC18, H2BC9, KLK11, KAT5, H2BC5, RXRG, SHC1, BMAL1, HHIPL1, KCNV1,
PLXDC1, H2BC1, ALG1, EIF5, QPRT, TNK2, DMBT1, UGCG, RGS12, YKT6, H2BC7, H2BC4, HTR5A, ETV1, RPGRIP1, RLBP1, HHIP, EML2, PIK3CD, LRIG1, PIKFYVE, TNFRSF10A, STK26, WIF1, ILDR1,
SCN7A, ADD2, RPGR, PLVAP, USP9X, GPR17, SLC35B2, PCDH7, BMPR1A, CLDN5, USP14, PSME1, STRN4, OPA1, BRD4, RNASE2, ATRN, SAG, NACA3P, DGKI, CPZ, MOB3B, PLCD1, KLRG2, CLEC2L,
NRDC, GDI2, TOE1, HES3, PIK3CB, OSM, CNIH2, OVGP1, AGAP3, RAB24, PCGF2, CDH22, BDP1, SNCAIP, CPNE4, DGKG, TFAP2E, PAGE5, G2E3, PPFIA3, SIGMAR1, DLGAP2, GNAI3, MT3, S100A5,
PRKCI, DAPK3, STARD6, FBXO25, PLXDC2, BHLHE22, METRN, KCNK17, RHBDL3, COA8, ATXN2L, NRBP2, STRADA, FJX1, SPSB1, CDC25C, ISL2, P4HB, ELAVL2, ACP2, TSGA10, LRRC41, VEZF1, FIG4, HCN4,
ARFRP1, HSD17B8, HS1BP3, ARNT, ZDHHC8, CDC42BPG, PEX13, CNTNAP1, SDK2, CCNG2, PLA2G3, ATP2A3, SLC25A20, ING4, TSPAN5, ADGRG1, PPFIA1, YWHAH, CNST, CDK6, DGKB, SLC25A13, INSL5, ESRRG, SLC7A3,
KRT79, HPDL, CWC27, KLK8, PUS1, POU4F3, TMEFF1, PLPP3, MEGF11, ALPK1, ATP6V0A1, CDH6, RAD51, JAG1, USP37, FEM1C, STK4, SYBU, KRT15, PITPNM2, CLN5, ID4, BHLHE23, LTBP4, PROX1,
CEND1, KIAA0319L, FOXM1, PRPF18, NPTXR, MPZ, DISP3, GABRG2, KIFAP3, TTLL1, CTXN1, CNMD, STX5, CTHRC1, GPR37L1, TARP, EFHC1, SPRR2D, SPRR3, PPP1R16B, ITPR2, PRDX3, RBM17, RXRA, VPS18,
IL1RAPL1, ATF6, KCNAB1, LPP, ZNF157, CELSR2, CABP2, ANP32E, PTBP2, ITPKB, ROBO2, CEP120, MRPL49, SIL1, UCHL1, SV2C, CRTAM, AP4B1, SEMA6A, SHC3, MEGF9, OPCML, PXDNL, CUL1, PLCB3,
GLRX, S100A6, TCEA1, SAMD3, RGS7BP, PRAF2, LINGO1, DLAT, SIAH1, BCLAF1, SPIRE2, CTNNBIP1, KIF17, UNC5B, SPTAN1, LLGL1, ZFX, NEDD4, DKK1, DGKZ, STIP1, AQP11, RBM28, PDGFRB, SLC9A7,
MYRF, PACSIN1, IGFBP7, KCNJ8, PITPNM1, NAPSA, EDN2, FLG, PCDHA10, LACRT, ID3, MED23, MAPK7, CERKL, CPLX3, AKR7A3, PRSS50, RNASE3, IL4R, FXYD6, MED14, CELSR1, VSX1, DNAJC3, CRX,
YBX3, KEL, SYNGR3, B3GALT6, BECN1, CDR2L, PRPH2, KAZN, LYST, GAL3ST1, SGK2, SDK1, MOB4, VPS33A, CYP26B1, CIAO1, KDM7A, CFLAR, XRN2, MTSS1, SLC30A7, ABHD12, NIPSNAP1, CHN1, MNT,
NHS, NRM, KHK, CKMT1B, RAB4B, CDC37L1, FMN1, GNB3, CRIPT, RIMS3, NLRP2, SYNGR1, CADPS2, CD164, UNC13C, ECE2, NDUFA12, NFYA, KCNH1, KLK15, KRTDAP, PPM1F, CPEB1, MCM2, TLR8,
CYBB, ERC1, CLMN, SLC38A2, TOM1L1, HMG20A, WNK2, RGS1, KIF3C, CEMIP2, SATB1, ST6GALNAC5, NTNG1, SIAH2, PTBP1, LMCD1, PI4K2A, AARS1, PLD1, SARS1, ATG5, HSPG2, IREB2, NTRK2, MIR183,
ASIC1, HHAT, BIN2, SLC22A17, SEMG1, HYOU1, WNK4, ZFYVE26, CUL3, ATP2B1, KRT14, TCHH, LRRC4, LRIG2, TBX10, C9orf78, TLR1, NETO1, AUTS2, HEPN1, KCNK13, DGKA, HAP1, TLR5, SYNJ2BP,
CCAR1, SORL1, MMP1, ANXA11, NELL2, RAD50, KCNJ2, NAPA, RBP2, THUMPD1, NXN, HTR7, CERS6, KCTD12, KIF14, TRIM9, SLC39A7, ABCC1, ARPP19, SLC26A11, CNTN3, MKNK2, CAPS2, SYNGR2, SLC3A2,
PIGB, LSAMP, S100A13, PLEKHF1, KDM1A, CRLF1, TAAR5, RAB43, TTC8, EXOG, NETO2, ABCA8, TIMP1, GPR82, STX1B, GSE1, IDS, RNF139, RSPO3, TSC1, SNTG1, NDRG3, TP73, FASLG, SLCO1C1,
LAMA2, RFC5, HNF4A, HIF3A, AHSA1, DDX1, LASP1, NR2E3, QKI, SYNPO, SCN4A, FXYD2, CRABP2, GJC2, NTNG2, GCLM, ANKRD6, SLC12A6, GABRA5, EMG1, ENTPD2, MPDZ, CLSTN3, SYNJ2, EPRS1,
GPR45, ROBO1, RFC3, CHST15, FOXE3, S100A10, MAP3K8, OSTF1, SYNC, SNAP91, KRT20, DAP, CDK11A, ATG4B, RORB, ZFAT, CNGA1, JARID2, MAP2K2, SLC16A4, ATG4C, CAPN10, IL13RA1, PDE9A, PRSS1,
LIN37, SOCS6, CHST12, SLC16A1, LGR6, MOCS3, SNHG12, TPD52L1, CPN1, WEE1, SLC16A3, RENBP, SRSF1, DMBX1, RAX2, GMFB, KIF4A, HNRNPF, OR3A1, DEPTOR, PTK2B, PLK1, B3GALNT2, GABRE, DDX53,
SPOP, STRA6, AKR1C3, SKIC2, HLA-DOB, PGRMC2, KTN1, NEU2, CLIC4, GPR101, TSPYL1, EXOSC8, RERE, CANX, HAAO, DAB2IP, TMEM25, JDP2, TLR3, MDGA2, KCNIP4, SLC15A4, AKAP1, SEMA4G, GCKR,
CCT4, EZH2, SEPTIN6, NEIL3, FOLR1, TLE5, TDRD6, MCM4, XPNPEP3, MED28, DHTKD1, LYRM4, MAP4K2, ATF4, PRG4, NTN4, ABCE1, RBBP4, KCNQ5, GPR79P, HLTF, SNRNP40, IQSEC3, LTBP3, NPAS2,
STK25, CHRNE, IFT25, FUT9, PLXND1, MYBPC1, WNT8B, ATP2B4, HTATIP2, LTBP2, CHEK1, CIRSR, SCGB3A2, NUMB, WDR36, SLC23A1, RPTN, ARHGEF1, MKNK1, REXO2, EIF6, ONECUT2, PAH, TLR9, TENT2,
IRS4, APEX1, MEGF10, LMBR1, ADH7, CYTH1, PSPN, LIN7A, FAXDC2, CALU, PDE7A, SPTBN1, REG3A, WASHC5, GNAT1, SYNM, SEMA3F, E2F3, SIM2, FNDC3A, ITGA8, TMEFF2, CXCR5, ZFHX3, KDM6A,
OLIG1, TPST1, PHOX2B, MIR96, FCGR1BP, KDM6B, SLC25A17, C12orf57, MDGA1, GPR78, UBE2D1, MAP3K12, AKAP13, ADAMTS2, UNC13B, ELAVL4, LINGO2, LTBP1, STUB1, RBPMS, XPNPEP2, PIAS3, H3C7, H3C8, H3C4,
H3C12, H3C11, GPR135, H3C2, ADRB1, PDP2, CAPNS1, POU6F2, IPPK, CHD8, PTPRS, FOXD3, PTPRB, CHRM1, USP5, TIMELESS, CCM2, SLC6A6, PHOX2A, DST, KIF21A, HSF4, DDB1, TGIF2, LCMT2,
VIT, CDC20, S100A2, CD276, PDHB, ING1, VPS11, WIPF3, MATN3, PIGF, SPARC, GSK3A, C1D, AATF, AFF1, NAMPT, BDH1, EWSR1, LRIG3, RASSF1, HLA-G, GAS1, H3C6, MUSTN1, THEM5,
FOXG1, BLVRB, PGLS, PML, PTMS, SNRPN, ST6GALNAC2, KCNH5, H3C3, H3C10, HES1, SEMA6D, DNPH1, EARS2, H3C1, GLG1, ERBB3, RAD21, SSBP2, S100A3, CLDN1, CYTH4, UTP3, ATF1, TUBB2B,
HMGN2, CEP290, DHH, AKR1B10, RGS6, BDH2, CHRM2, CLDN7, PINX1, IQSEC1, EIF2AK4, BMI1, MSTN, SIRT1, DCD, PRTN3, DYNLT1, ENPP1, OXGR1, CTCFL, MAPK8IP3, SLC30A5, SATB2, KHDRBS3, ERCC5,
NEU3, TAL2, FH, PRCD, STX4, DBNL, MAPK1, NEUROD6, RGS20, LEFTY1, GRPR, FBXO8, ECT2, TM4SF5, RGMA, TFF2, GFRA1, KCNK2, MMP8, PAX3, BTRC, CUX1, TRPV4, RPS8, ADH4,
ANXA7, SHKBP1, PLAU, PCSK5, DEFA1, AQP8, SUZ12, TAF8, ARTN, ADGRL2, DUSP4, ALDH1A2, TLE2, PSMC6, DPYSL2, TAAR8, ANXA6, POU3F3, ERCC4, IFI44, SELP, TFF1, GOT1L1, HSPE1, PPP2CB,
HOXA5, CPA4, SLC1A1, SCGB1D2, NEO1, PTPRN2, ALDH1A3, PLCH2, HNRNPK, EFNA1, CXCL14, HCAR1, ATP5PF, ALDH2, TP63, RAMP1, PPIB, DYSF, TXNIP, MYCL, ERP29, PRKAA1, CXXC5, IGLL5, ACAP3,
PSMB4, RARRES2, AEBP1, ABCD4, SMARCA4, NOC2L, NACA, PLXNA4, HMGB1, GRM6, LXN, NPDC1, ABHD6, SHC4, LYN, BMP3, CCNT1, RHOT1, CAMKK2, VGLL3, GRIN3B, KCND3, CCS, PKIA, RIC8A,
GP2, FEM1B, BORA, KRT7, HDAC5, ADPRH, RIMS1, MFN1, DARS1, RFC4, ASMT, IGLV2-8, ADCY4, CBL, ARF6, ARR3, CYP1B1, IRF2, BET1, SLC12A3, TGM4, ST8SIA6, PDLIM3, GABARAPL2, FADD,
ACAN, RGPD3, GDF7, VARS1, FXYD1, MCRIP2, RAB27B, OAZ3, ELAVL1, RHOQ, PLA2G4A, MED1, BMP1, WNT7B, ENTPD5, LMO1, LMNB1, INPP5A, ERP44, KIF5A, IFNE, KCNJ6, ROS1, RAB6A, KIF3A,
CUL4A, FOXP4, IGSF11, ADCY7, DHX9, LIMK2, DDR1, SRPRA, HGF, CCNB3, SPG7, ASPH, SMAD7, IDH2, TIMM23, MAP2K4, AGA, NSUN2, STMN3, HDAC11, CDC5L, PTPRA, PPT2, CORO1C, SCEL,
NFKBIZ, PTTG3P, TOM1, BDKRB1, CHRDL2, NAGA, EME2, PLAAT5, C3AR1, WDFY2, CAMTA1, MAS1, SCN5A, CDK5RAP3, CHORDC1, RHD, VGLL2, IFT70B, EEA1, SLC19A3, AQP5, CAPS, TSPY1, PFN3, CXCL8,
CDS2, OMG, PACSIN2, GJA5, STATH, IGKV1-17, ALK, ACOX1, NAV1, PDCD10, LEPROT, EFEMP1, PDSS2, FGF5, ADCY5, PDLIM4, AS3MT, GIPR, MRAP2, WNT7A, NUPR1, PTDSS1, RANBP9, STIM2, TFF3,
KNL1, NAGLU, POU3F2, COBL, NLN, KCNJ16, GPR139, ELOVL4, ST8SIA4, PHYH, CAPZB, DLL4, AIRE, LDHA, TRPC5, KCNJ1, CAMKK1, PCBP1, MAPK10, IDH1, HSPB3, RCC1, ROM1, CAPN6, CRTAC1,
CGB1, LAPTM4B, CACNA1S, CNTLN, KIAA0586, ULK1, CD79B, ROCK1P1, ADCY9, NT5C1A, HS6ST1, KCNIP2, ADCY3, RTRAF, CERS1, SNTB2, CLDN3, FUT7, RNMT, ADAM11, SOD3, SLC17A9, DAZL, TALDO1, HMCN1,
MVP, HNRNPAB, SELENOW, DNAJB1, TTC29, PDP1, NDRG4, EFNA5, GIPC1, SPTBN4, CTNND1, ADRA1A, GCSAM, UBQLN2, MRE11, POLI, IMMT, REST, RHOA, EML4, TMEM245, BDKRB2, LAMB2, ACAA1, DLL3,
GRM8, GPHRB, RPE65, LTB4R, C1R, CAV3, PDSS1, NRN1, ONECUT1, ATP1A2, SCGB2A1, UGT1A6, TNS2, GLUD1, KARS1, AREG, SKP1, ISG15, POLK, ID1, CGREF1, ARVCF, USP9Y, GYPE, EBF1,
VCX, DNMT1, ASIC3, CDKN2B, IFITM2, MIR133B, SLC9A6, OFD1, ZBTB48, SON, ANXA2, MYO15A, COCH, CSNK2A1, YES1, SLC7A11, VCX2, H1-5, IGFBP6, GJA8, AQP3, CDR1, ATP6AP2
